# cytoplasmic translation

Organism: Xenopus laevis
Source: Gene Ontology annotations
Aspect: biological process
Evidence codes: ISS sequence or structural similarity

The chemical reactions and pathways resulting in the formation of a protein in the cytoplasm. This is a ribosome-mediated process in which the information in messenger RNA (mRNA) is used to specify the sequence of amino acids in the protein.

Genes annotated directly: acts upstream of or within, ISS (4):
rpl18.L rpl18.S rps21.S rps6.S

Further genes annotated to more specific terms (44):
- denr.L (density-regulated protein L homeolog)
- denr.S (density-regulated protein S homeolog)
- eif2d.S (eukaryotic translation initiation factor 2D S homeolog)
- eif3a.L (eukaryotic translation initiation factor 3 subunit A L homeolog)
- eif3a.S (eukaryotic translation initiation factor 3 subunit A S homeolog)
- eif3b.L (eukaryotic translation initiation factor 3 subunit B L homeolog)
- eif3b.S (eukaryotic translation initiation factor 3 subunit B S homeolog)
- eif3c.L (eukaryotic translation initiation factor 3 subunit C L homeolog)
- eif3c.S (eukaryotic translation initiation factor 3 subunit C S homeolog)
- eif3d.S (eukaryotic translation initiation factor 3 subunit D S homeolog)
- eif3e.L (eukaryotic translation initiation factor 3 subunit E L homeolog)
- eif3e.S (eukaryotic translation initiation factor 3 subunit E S homeolog)
- eif3f.S (eukaryotic translation initiation factor 3 subunit F S homeolog)
- eif3g.L (eukaryotic translation initiation factor 3 subunit G L homeolog)
- eif3g.S (eukaryotic translation initiation factor 3 subunit G S homeolog)
- eif3h.L (eukaryotic translation initiation factor 3 subunit H L homeolog)
- eif3h.S (eukaryotic translation initiation factor 3 subunit H S homeolog)
- eif3i.L (eukaryotic translation initiation factor 3 subunit I L homeolog)
- eif3i.S (eukaryotic translation initiation factor 3 subunit I S homeolog)
- eif3j.L (eukaryotic translation initiation factor 3 subunit J L homeolog)
- eif3j.S (eukaryotic translation initiation factor 3 subunit J S homeolog)
- eif3k.L (eukaryotic translation initiation factor 3 subunit K L homeolog)
- eif3k.S (eukaryotic translation initiation factor 3 subunit K S homeolog)
- eif3l.L (eukaryotic translation initiation factor 3 subunit L L homeolog)
- eif3l.S (eukaryotic translation initiation factor 3 subunit L S homeolog)
- eif3m.L (eukaryotic translation initiation factor 3 subunit M L homeolog)
- eif3m.S (eukaryotic translation initiation factor 3 subunit M S homeolog)
- klhdc10.L (kelch domain containing 10 L homeolog)
- ltn1.L (listerin E3 ubiquitin protein ligase 1 L homeolog)
- mcts1.L (malignant T-cell amplified sequence 1 L homeolog)
- mcts1.S (malignant T-cell amplified sequence 1 S homeolog)
- mif4gd.S (MIF4G domain containing S homeolog)
- nemf.L (nuclear export mediator factor L homeolog)
- pelo.L (pelota homolog L homeolog)
- rplp2.L (ribosomal protein lateral stalk subunit P2 L homeolog)
- rplp2.S (ribosomal protein lateral stalk subunit P2 S homeolog)
- rplp2l.S (60s acidic ribosomal protein p2 like S homeolog)
- skic8.L (SKI8 subunit of superkiller complex L homeolog)
- slbp.L (stem-loop histone mRNA binding protein L homeolog)
- trip4.L (thyroid hormone receptor interactor 4 L homeolog)
- usp10.L (ubiquitin specific peptidase 10 L homeolog)
- usp10.S (ubiquitin specific peptidase 10 S homeolog)
- znf598.L (zinc finger protein 598 L homeolog)
- znf598.S (zinc finger protein 598 S homeolog)

Identifier: GO:0002181
Parent terms: is a translation
Child terms with annotated genes: cytoplasmic translational elongation (13); cytoplasmic translational initiation (31)
